Interferon-gamma signaling pathway
Mus musculus, PANTHER Pathway, Enrichment Map gene sets

Identifier: P00035
Note: members projected from human orthologs

Genes (6):
Jak1, Stat1, Jak2, Ifng, Ifngr1, Ifngr2
